GO term: aconitate decarboxylase activity
Species: Macaca mulatta
Database: Gene Ontology annotations
Description: Catalysis of the reaction: cis-aconitate + H+ = CO2 + itaconate.
Identifier: GO:0047613
Parent terms: is a carboxy-lyase activity
Aspect: molecular function
Evidence codes: IBA biological aspect of ancestor; IEA electronic annotation

Genes annotated directly (1):
- ACOD1 (aconitate decarboxylase 1): enables, IBA; IEA
